Disease: Posterior Fossa Meningioma
Species: Homo sapiens
Database: DisGeNET, all sources
UMLS: C1565950
Class: Neoplastic Process

Score 0.3 or more (12):
AKT1, ALAD, CST3, CSTB, CTSL, HES1, NF2, PGR, PTEN, SMO, MLLT10, BAP1
